Set: Hypoprebetalipoproteinemia, Acanthocytosis, Retinitis Pigmentosa, And Pallidal Degeneration
Species: Homo sapiens
Database: Harmonizome dataset DisGeNET Gene-Disease Associations
Link: https://www.disgenet.org/browser/0/1/0/C1846582
Set type: disease
Association: gene-disease associations curated from genetic association studies
Measurement: genetic association by data aggregation from genome-wide association and other genetic association studies

Genes (7):
SMARCAL1, AKR1B10, ANKS4B, ANGPTL2, PANK2, PTN, ANGPTL4
